Gene set: LINC02708
Species: Homo sapiens
Database: Enrichr library lncHUB lncRNA Co-Expression
Set type: genes whose expression correlates most with the named gene across public RNA-seq samples
Resource: https://amp.pharm.mssm.edu/lnchub/

Genes (100):
APOC3, AGXT, CFHR2, ACBD4, F9, HAL, HAAO, APOC2, ASGR2, ANGPTL8, ST20-MTHFS, AMBP, CYP2D6, APCS, SAA4, GCK, ALB, APOC4-APOC2, SLC25A20, HSPB9, F11, BCL2L10, A1BG, SLC22A7, CEBPA,
MST1, ITIH1, APOC1, VTN, F12, SERPIND1, F7, LEAP2, CHST13, PLGLB2, ACOT12, PECR, F2, HCN3, PKLR, SLC38A3, ITIH4, SLC25A47, CPN2, PGLYRP2, SLC22A9, CYP2C18, PAQR9, FETUB, MTHFS,
SERPINA11, MASP2, HPR, RDH16, GBP7, KLKB1, C8G, FTCD, ANG, GAMT, GCKR, DAO, CYP8B1, ITIH2, HSD17B13, CYP4F2, ITIH3, TFR2, LRCOL1, HPX, MLXIPL, AFM, FUOM, KRTAP5-6, CFHR1,
ORM2, MAMDC4, CREB3L3, FXYD1, TM6SF2, PROC, SERPINA10, PIPOX, ASPDH, PLGLB1, ATF5, SLC27A5, KDM8, SLC22A1, SERPINA4, PLA2G12B, RTP3, INHBE, UPB1, ASGR1, PON1, SLC22A25, APOA1, FGF21, C8B
